Organism: Homo sapiens
Source: Enrichr library TargetScan microRNA 2017
Set type: predicted targets of a microRNA
Resource: http://www.targetscan.org/

Genes (357):
AACS, ABCB8, ABHD4, ACACA, ACACB, ACAP3, ACVR2B, ADARB1, ADCY9, AGPAT5, AHCYL2, AKR1D1, AMMECR1L, APBB2, AQP11, ARHGAP32, ARHGAP39, ARID3B, ARL6IP5, ARMCX6, ASAP3, ATCAY, ATG14, ATG2B, ATP2A3,
ATXN1, ATXN7, B4GALT5, BCAP31, BEND4, BLOC1S6, BLTP3A, BTBD2, BTN3A2, C11orf21, C16orf82, C1QTNF7, C2CD2L, C5orf15, CACNA1B, CACNA1I, CALU, CANT1, CAVIN1, CBX7, CCN2, CD209, CD302, CDC14A, CDCA7,
CDCA7L, CDON, CEACAM8, CELF2, CELF5, CFAP90, CHL1, CHRNB2, CIAPIN1, CLPTM1L, CLXN, COG8, COL26A1, CPLANE2, CRAMP1, CTAG1A, CTAG1B, CTAG2, CXCL12, CYP8B1, DAPK2, DCP1A, DCP2, DCUN1D2, DDX51,
DHDDS, DHFR, DIPK1C, DIXDC1, DMAC1, DNAJB9, DOC2A, DPP10, DRC8, DUSP4, DYM, EBF3, EDA, EGR4, EIF4G3, EIF5A2, EIF5B, EPHA10, EPM2AIP1, EXD2, FAHD1, FAIM2, FCGRT, FOXN3, FSCB,
FSTL4, FTH1, FUOM, GALNT4, GAN, GAS2, GFPT1, GIPC1, GM2A, GMEB2, GNL1, GOLGA6A, GOLGA6C, GRK3, GTF3C4, GXYLT1, HEPACAM, HEY2, IBA57, ICMT, IFNA17, IFNA4, IFT80, IGF1, IGF2,
IGF2BP1, IGFBP5, IGSF5, IKZF3, IL13, IL20RA, INO80D, INO80E, IQSEC1, IRAK1, IRF2BP2, IRS1, ISM2, ITPKB, JHY, JMJD6, JUN, KAZN, KCNN3, KCNQ3, KDM1B, KIAA1143, KIAA1549, KLC1, KLHL25,
KLK2, KSR2, LARP1B, LCORL, LGI2, LGI3, LILRA6, LILRB1, LIN28A, LINC00598, LINC02693, LRCH4, LRRN3, LUZP1, LY75-CD302, LYRM1, MAGEA12, MAGEA3, MAGEA6, MAGEL2, MAGOHB, MAN2A2, MAN2B2, MAP6D1, MAVS,
MECP2, MFRP, MIB1, MRTFB, MSI1, MTAP, MTHFR, MTMR3, MUC4, MYO1F, NACC2, NAT10, NCLN, NCOA1, NCOA3, NDUFAF7, NETO1, NFIB, NFIX, NLRP7, NMNAT2, NPAS4, NRXN1, NSL1, NUBPL,
OAF, OTULINL, PABPN1L, PACSIN2, PAFAH1B2, PAK2, PARD6B, PARN, PARP16, PARP9, PATZ1, PCDH11X, PCDH11Y, PCDHB9, PDAP1, PDF, PDPR, PEG3, PET117, PIP4K2B, PITPNA, PJA2, PLEKHG7, PNPLA5, POC1B-GALNT4,
POU6F1, PPP1R12C, PRKAA2, PRMT2IP, PRPF38B, PSMD8, PSMD9, PTCD3, PTCH1, PTPRO, PUM1, PUM2, RAB11FIP5, RAB3IP, RABEP1, RAD50, RAI14, RANBP3, RAP1B, RAPH1, RBM17, RERE, RFNG, RHOF, RIC8A,
RNF150, RPL36A, RPRD1A, RRN3, RTL10, RUMY1, RUMY2, RXRB, SAV1, SCAF11, SCNN1D, SCO1, SDC2, SEC11A, SEC14L5, SEMA6A, SERINC1, SERPINB13, SERPINB9, SGCA, SGSM2, SH3BGRL2, SHC3, SHPK, SHPRH,
SHQ1, SKAP2, SLC14A1, SLC25A32, SLC36A2, SLC37A2, SLC38A2, SLC47A2, SLC5A12, SMOC1, SNED1, SPATA2L, SRSF1, SRSF6, STIM1, SUGP1, SYNC, SYT16, TCF24, TCF7L2, TCTN3, TGFBR3, THEMIS, TMC7, TMEM120B,
TMEM127, TMEM151B, TMEM201, TMEM220, TNRC6B, TNRC6C, TPPP, TRAF3, TRAPPC13, TRIM33, TTLL10, TUBGCP3, TXNDC5, UBE2D2, UBN2, UFM1, UNKL, USB1, USP50, USP7, VGLL4, VPS37B, VPS53, WIPF1, WIPF2,
WNT1, WNT9B, ZBTB46, ZC3H13, ZC3H15, ZCCHC2, ZCCHC9, ZDHHC17, ZEB2, ZFAND1, ZFTA, ZIC1, ZNF230, ZNF275, ZNF397, ZNF415, ZNF417, ZNF431, ZNF468, ZNF530, ZNF557, ZNF594, ZNF677, ZNF705D, ZNF710,
ZNF737, ZNF772, ZNF780A, ZNF783, ZNRF2, ZSWIM5, ZSWIM7

Set: hsa-miR-4636
